GO term: pseudouridine synthase activity
Species: Nakaseomyces glabratus CBS 138
Database: Gene Ontology annotations
Description: Catalysis of the reaction: a uridine in RNA = a pseudouridine in RNA. Conversion of uridine in an RNA molecule to pseudouridine by rotation of the C1'-N-1 glycosidic bond of uridine in RNA to a C1'-C5.
Identifier: GO:0009982
Parent terms: is a intramolecular transferase activity
Aspect: molecular function
Evidence codes: IEA electronic annotation

Genes annotated directly (3):
- CAGL0H03685g: enables, IEA
- CAGL0H02717g: enables, IEA
- CAGL0L08998g: enables, IEA
